Lissencephaly and Band Heterotopia
Homo sapiens, PanelApp Australia gene panels (green: diagnostic grade; amber: borderline; red: low evidence)

This panel was developed by the Australian Genomics Brain Malformations flagship, and is maintained by VCGS. It is a consensus panel used by RMH. It contains genes associated with deficient neuronal migration and abnormal formation of cerebral convolutions or gyri, either occurring in isolation or as part of a more complex disorder. The spectrum of lissencephaly ranges from absent (agyria) or decreased (pachygyria) convolutions of the cortex to less severe malformation known as subcortical band heterotopia. Please also consider the Cobblestone Malformations panel and the broader Malformations of cortical development superpanel if features are not entirely typical.

Parent terms: is a Neurology and neurodevelopmental disorders

Genes on the panel (47):
- OSGEP (O-sialoglycoprotein endopeptidase): green, (biallelic; Galloway-Mowat syndrome 3, MIM#617729)
- BAIAP2 (BAR/IMD domain containing adaptor protein 2): red, (monoallelic; Developmental and epileptic encephalopathy 120, MIM# 621468) PMID:41133935 PMID:38149472
- SRD5A3 (steroid 5 alpha-reductase 3): red, (biallelic; Congenital disorder of glycosylation, type Iq (MIM#612379)) PMID:18271001 PMID:20637498
- CSNK2A1 (casein kinase 2 alpha 1): amber, (monoallelic; Okur-Chung neurodevelopmental syndrome	(MIM#617062)) PMID:27048600 PMID:29240241
- RXYLT1 (ribitol xylosyltransferase 1): green, (biallelic; Muscular dystrophy-dystroglycanopathy (congenital with brain and eye anomalies), type A, 10, MIM# 615041) PMID:23217329 PMID:23519211
- BICD2 (BICD cargo adaptor 2): red, (biallelic; Neurodevelopmental disorder (MONDO#0700092), BICD2-related) PMID:35896821
- DCHS1 (dachsous cadherin-related 1): green, (biallelic; Van Maldergem syndrome 1	(MIM#601390)) PMID:27262615 PMID:22473091
- CLASP1 (cytoplasmic linker associated protein 1): red, (biallelic; neurodevelopmental disorder MONDO:0700092, CLASP1-related) PMID:39040917
- ARX (aristaless related homeobox): green, (x-linked; Lissencephaly, X-linked 2, MIM# 300215) PMID:14722918
- APC2 (APC regulator of Wnt signaling pathway 2): green, (biallelic; Cortical dysplasia, complex, with other brain malformations 10, MIM#618677) PMID:31585108
- TUBA1A (tubulin alpha 1a): green, (monoallelic; Lissencephaly 3, MIM#611603) PMID:30517687 PMID:20466733
- B3GNT2 (UDP-GlcNAc:betaGal beta-1,3-N-acetylglucosaminyltransferase 2): red, (biallelic; Muscular dystrophy-dystroglycanopathy) PMID:23359570 PMID:23877401
- B4GAT1 (beta-1,4-glucuronyltransferase 1): green, (biallelic; Muscular dystrophy-dystroglycanopathy (congenital with brain and eye anomalies), type A, 13 MIM# 615287) PMID:23359570 PMID:23877401
- CRADD (CARD and death domain containing adaptor protein): green, (biallelic; Mental retardation, autosomal recessive 34, with variant lissencephaly, MIM# 614499) PMID:27773430
- KATNB1 (katanin regulatory subunit B1): green, (biallelic; Lissencephaly 6, with microcephaly, MIM#	616212) PMID:25521378 PMID:25521379
- DYNC1H1 (dynein cytoplasmic 1 heavy chain 1): green, (monoallelic; Mental retardation, autosomal dominant 13, MIM# 614563) PMID:23603762 PMID:29671837
- PAFAH1B1 (platelet activating factor acetylhydrolase 1b regulatory subunit 1): green, (monoallelic; Lissencephaly 1, MIM# 607432; Subcortical laminar heterotopia, MIM# 607432) PMID:11754098 PMID:18285425
- VLDLR (very low density lipoprotein receptor): green, (biallelic; Cerebellar hypoplasia and mental retardation with or without quadrupedal locomotion 1 (MIM#224050)) PMID:16080122 PMID:18364738
- ASPM (assembly factor for spindle microtubules): green, (biallelic; Microcephaly 5, primary, autosomal recessive	(MIM#608716)) PMID:18452193 PMID:19332161
- SNAP29 (synaptosome associated protein 29): green, (biallelic; Cerebral dysgenesis, neuropathy, ichthyosis, and palmoplantar keratoderma syndrome (MIM#609528)) PMID:29051910 PMID:21073448
- ACTG1 (actin gamma 1): green, (monoallelic; Baraitser-Winter syndrome 2 (MIM#614583)) PMID:29671837 PMID:27240540
- CRPPA (CDP-L-ribitol pyrophosphorylase A): green, (biallelic; Muscular dystrophy-dystroglycanopathy (congenital with brain and eye anomalies), type A, 7, MIM# 614643) PMID:22522421 PMID:23217329
- TUBGCP2 (tubulin gamma complex component 2): green, (biallelic; Lissencephaly; pachygyria) PMID:31630790
- TTC14 (tetratricopeptide repeat domain 14): red, (biallelic; Neurodevelopmental disorder, MONDO:0700092, TTC14-related) PMID:42572047
- ACTB (actin beta): green, (monoallelic; Baraitser-Winter syndrome 1 (MIM#243310)) PMID:29671837 PMID:22366783
- RELN (reelin): green, (both monoallelic and biallelic; Lissencephaly 2 (Norman-Roberts type), MIM# 257320) PMID:10973257 PMID:29671837
- CEP85L (centrosomal protein 85L): green, (monoallelic; Lissencephaly, posterior predominant) PMID:32097630
- MACF1 (microtubule actin crosslinking factor 1): green, (monoallelic; Lissencephaly 9 with complex brainstem malformation, MIM#	618325) PMID:30471716
- B3GALNT2 (beta-1,3-N-acetylgalactosaminyltransferase 2): green, (biallelic; Muscular dystrophy-dystroglycanopathy (congenital with brain and eye anomalies, type A, 11, MIM# 615181) PMID:23453667
- LARGE1 (LARGE xylosyl- and glucuronyltransferase 1): green, (biallelic; Muscular dystrophy-dystroglycanopathy (congenital with brain and eye anomalies), type A, 6, MIM# 613154; Muscular dystrophy-dystroglycanopathy (congenital with )
- PIDD1 (p53-induced death domain protein 1): green, (biallelic; Intellectual developmental disorder, autosomal recessive 75, with neuropsychiatric features and variant lissencephaly, MIM# 619827) PMID:28397838 PMID:29302074
- CAMSAP1 (calmodulin regulated spectrin associated protein 1): green, (biallelic; Cortical dysplasia, complex, with other brain malformations 12, MIM# 620316) PMID:36283405
- CTNNA2 (catenin alpha 2): green, (biallelic; Cortical dysplasia, complex, with other brain malformations 9, MIM#618174) PMID:30013181
- EML1 (EMAP like 1): green, (biallelic; Band heterotopia (MIM# 600348)) PMID:31710781
- KIF5C (kinesin family member 5C): green, (monoallelic; Cortical dysplasia, complex, with other brain malformations 2, MIM# 615282) PMID:23603762 PMID:23033978
- CASP2 (caspase 2): green, (biallelic; Intellectual developmental disorder, autosomal recessive 80, with variant lissencephaly, MIM# 620653)
- TP73 (tumor protein p73): green, (biallelic; Ciliary dyskinesia, primary, 47, and lissencephaly, MIM#619466; brain malformation) PMID:34077761
- GMPPB (GDP-mannose pyrophosphorylase B): amber, (biallelic; Muscular dystrophy-dystroglycanopathy (congenital with brain and eye anomalies), type A, 14 (MIM# 615350); Muscular dystrophy-dystroglycanopathy (congenital wit) PMID:23768512 PMID:30257713
- NDE1 (nudE neurodevelopment protein 1): green, (biallelic; Microcephaly with lissencephaly and/or hydranencephaly, MONDO:0700116) PMID:30637988
- DCX (doublecortin): green, (x-linked; Lissencephaly, X-linked, MIM# 300067; Subcortical laminal heterotopia, X-linked 300067) PMID:10915612 PMID:9489699
- KIF2A (kinesin family member 2A): green, (monoallelic; Cortical dysplasia, complex, with other brain malformations 3, MIM# 615411) PMID:23603762 PMID:27896282
- TMX2 (thioredoxin related transmembrane protein 2): amber, (biallelic; Neurodevelopmental disorder with microcephaly, cortical malformations, and spasticity MIM#618730) PMID:31735293 PMID:31586943
- LAMA2 (laminin subunit alpha 2): green, (biallelic; LAMA2-related muscular dystrophy; Muscular dystrophy, congenital, merosin deficient or partially deficient, MIM# 607855) PMID:20207543 PMID:18406646
- LAMB1 (laminin subunit beta 1): green, (biallelic; Lissencephaly 5, MIM# 615191) PMID:23472759 PMID:25925986
- MFN2 (mitofusin 2): amber, (biallelic; Mitochondrial disease, MONDO:0044970, MFN2-related)
- NSDHL (NAD(P) dependent 3-beta-hydroxysteroid dehydrogenase NSDHL): amber, (x-linked; CK syndrome 300831) PMID:19377476 PMID:19842190
- CDK5 (cyclin dependent kinase 5): green, (biallelic; Lissencephaly 7 with cerebellar hypoplasia, MIM#	616342) PMID:25560765 PMID:32273484
